plasma membrane pyruvate transport
Pseudomonas aeruginosa PAO1, Gene Ontology annotations

The directed movement of pyruvate, 2-oxopropanoate, across a plasma membrane.

Identifier: GO:0006849
Parent terms: is a pyruvate transmembrane transport
Aspect: biological process
Evidence codes: IBA biological aspect of ancestor

Genes annotated directly (1):
- PA4606 (hypothetical protein): involved in, IBA
